rectal gland cell
Caenorhabditis elegans, Alliance of Genome Resources curated wild-type expression

Identifier: WBbt:0005799
Parent terms: is a gland cell; part of rectum
Child terms with annotated genes: rect_VR (10); rect_VL (10); rect_D (14)

Genes expressed here (264):
- aak-2: (Nematoda Life Stage, in situ reporter) PMID:24516399
- aat-1: (Nematoda Life Stage, in situ reporter) PMID:15338614
- abf-3: (Nematoda Life Stage, in situ reporter) PMID:17526726
- abt-4: (Nematoda Life Stage, in situ reporter) PMID:15338614
- abt-5: (Nematoda Life Stage, in situ reporter) PMID:15338614
- abts-2: (Nematoda Life Stage, in situ reporter) PMID:15338614
- acdh-11: (Nematoda Life Stage, in situ reporter) PMID:15338614
- adah-1: (Nematoda Life Stage, in situ reporter) PMID:15338614
- adt-3: (Nematoda Life Stage, in situ reporter) PMID:15338614
- akt-1: (Nematoda Life Stage, in situ reporter) PMID:9716402
- akt-2: (Nematoda Life Stage, in situ reporter) PMID:9716402
- alh-1: (Nematoda Life Stage, in situ reporter) PMID:15338614
- alh-7: (Nematoda Life Stage, in situ reporter) PMID:15338614
- ant-1.4: (Nematoda Life Stage, in situ reporter) PMID:18498090
- apb-3: (Nematoda Life Stage, in situ reporter) PMID:15338614
- ari-1.1: (Nematoda Life Stage, in situ reporter) PMID:15338614
- atg-16.1 (Autophagic-related protein 16.1): (Nematoda Life Stage, in situ reporter) PMID:15338614
- atg-4.1: (Nematoda Life Stage, in situ reporter) PMID:15338614
- B0507.1: (Nematoda Life Stage, in situ reporter) PMID:19372275
- bath-15: (Nematoda Life Stage, in situ reporter) PMID:15338614
- bpnt-1: (Nematoda Life Stage, in situ reporter) PMID:15338614
- C01G10.7: (Nematoda Life Stage, in situ reporter) PMID:15338614
- C05C8.1: (Nematoda Life Stage, in situ reporter) PMID:15338614
- C09E7.8: (Nematoda Life Stage, in situ reporter) PMID:15338614
- C15C8.7: (Nematoda Life Stage, in situ reporter) PMID:15338614
- C18F10.7: (Nematoda Life Stage, in situ reporter) PMID:15338614
- C23H4.6: (Nematoda Life Stage, in situ reporter) PMID:15338614
- C38H2.2: (Nematoda Life Stage, in situ reporter) PMID:15338614
- cct-4: (Nematoda Life Stage, in situ reporter) PMID:15338614
- cdc-25.2: (Nematoda Life Stage, in situ reporter) PMID:15338614
- cdh-4: (Nematoda Life Stage, in situ reporter) PMID:18328472
- cdk-12: (Nematoda Life Stage, in situ reporter) PMID:15338614
- cdr-6 (CaDmium Responsive): (Nematoda Life Stage, in situ reporter) PMID:15338614
- ceh-44: (Nematoda Life Stage, in situ reporter) PMID:15338614
- ceh-81: (Nematoda Life Stage, in situ reporter) PMID:15338614
- ceh-87: (Nematoda Life Stage, in situ reporter) PMID:17244357
- ceh-91: (Nematoda Life Stage, in situ reporter) PMID:17244357; (Nematoda Life Stage, in situ reporter) PMID:15338614
- cfim-2: (Nematoda Life Stage, in situ reporter) PMID:15338614
- cgt-1: (Nematoda Life Stage, in situ reporter) PMID:19240113
- cgt-3: (Nematoda Life Stage, in situ reporter) PMID:19240113
- chil-10: (Nematoda Life Stage, in situ reporter) PMID:15338614
- clec-5: (Nematoda Life Stage, in situ reporter) PMID:15338614
- cls-1: (Nematoda Life Stage, in situ reporter) PMID:15338614
- cpr-3: (Nematoda Life Stage, in situ reporter) PMID:15338614
- cpt-1: (Nematoda Life Stage, in situ reporter) PMID:15338614
- cri-1: (Nematoda Life Stage, in situ reporter) PMID:24098140
- cwn-2: (Nematoda Life Stage, in situ reporter) PMID:19154732
- cyld-1: (Nematoda Life Stage, in situ reporter) PMID:24098140
- cyp-14A3: (Nematoda Life Stage, in situ reporter) PMID:15338614
- cyp-37A1: (Nematoda Life Stage, in situ reporter) PMID:15338614
- D2030.2: (Nematoda Life Stage, in situ reporter) PMID:15338614
- daf-16: (Nematoda Life Stage, in situ reporter) PMID:17244357
- dct-6: (Nematoda Life Stage, in situ reporter) PMID:15338614
- ddb-1: (Nematoda Life Stage, in situ reporter) PMID:17145765
- ddr-2: (Nematoda Life Stage, in situ reporter) PMID:23147028
- dgn-1: (Nematoda Life Stage, in situ reporter) PMID:22275151
- dhhc-4: (Nematoda Life Stage, in situ reporter) PMID:15338614
- dhs-9: (Nematoda Life Stage, in situ reporter) PMID:15338614
- djr-1.2: (Nematoda Life Stage, in situ reporter) PMID:22523093
- dod-22: (Nematoda Life Stage, in situ reporter) PMID:17526726
- dop-4: (Nematoda Life Stage, in situ reporter) PMID:16001968
- dpf-5: (Nematoda Life Stage, in situ reporter) PMID:15338614
- dyf-5: (Nematoda Life Stage, in situ reporter) PMID:15338614
- EGAP798.1: (Nematoda Life Stage, in situ reporter) PMID:15338614
- eif-1: (Nematoda Life Stage, in situ reporter) PMID:15338614
- eif-1.A: (Nematoda Life Stage, in situ reporter) PMID:15338614
- eif-2Bepsilon: (Nematoda Life Stage, in situ reporter) PMID:15338614
- elo-1: (Nematoda Life Stage, in situ reporter) PMID:15338614
- elo-3 (Putative fatty acid elongase 3): (Nematoda Life Stage, in situ reporter) PMID:15338614
- emc-2: (Nematoda Life Stage, in situ reporter) PMID:21611156; (Nematoda Life Stage, in situ reporter) PMID:15338614
- enol-1: (Nematoda Life Stage, in situ reporter) PMID:15338614
- erm-1: (Nematoda Life Stage, in situ reporter) PMID:15338614
- exc-4: (Nematoda Life Stage, in situ reporter) PMID:14684823
- exc-6: (Nematoda Life Stage, in situ reporter) PMID:15338614
- exos-1: (Nematoda Life Stage, in situ reporter) PMID:15338614
- F01F1.15: (Nematoda Life Stage, in situ reporter) PMID:15338614
- F09G2.8 (putative phospholipase D F09G2.8): (Nematoda Life Stage, in situ reporter) PMID:15338614
- F13H10.1: (Nematoda Life Stage, in situ reporter) PMID:15338614
- F23F1.5: (Nematoda Life Stage, in situ reporter) PMID:15338614
- F36D4.5: (Nematoda Life Stage, in situ reporter) PMID:15338614
- F37H8.5: (Nematoda Life Stage, in situ reporter) PMID:15338614
- F45F2.9 (5'-deoxynucleotidase HDDC2): (Nematoda Life Stage, in situ reporter) PMID:15338614
- F55G11.7: (Nematoda Life Stage, in situ reporter) PMID:17526726
- F56A8.3: (Nematoda Life Stage, in situ reporter) PMID:24098140
- fath-1: (Nematoda Life Stage, in situ reporter) PMID:15338614
- fcho-1: (Nematoda Life Stage, in situ reporter) PMID:24098140
- flp-34: (Nematoda Life Stage, in situ reporter) PMID:15338614
- fmo-1 (Flavin-containing monooxygenase): (Nematoda Life Stage, in situ reporter) PMID:15338614
- gdh-1: (Nematoda Life Stage, in situ reporter) PMID:15338614
- gex-5: (Nematoda Life Stage, in situ reporter) PMID:15338614
- gfat-1: (Nematoda Life Stage, in situ reporter) PMID:15338614
- gly-3: (Nematoda Life Stage, in situ reporter) PMID:15338614
- got-1.2: (Nematoda Life Stage, in situ reporter) PMID:15338614
- gpx-5: (Nematoda Life Stage, in situ reporter) PMID:15338614
- grl-3: (Nematoda Life Stage, in situ reporter) PMID:15338614
- grp-1: (Nematoda Life Stage, in situ reporter) PMID:15338614
- gss-1 (Glutathione synthetase): (Nematoda Life Stage, in situ reporter) PMID:15338614
- gstk-1 (Glutathione S-transferase kappa 1): (Nematoda Life Stage, in situ reporter) PMID:19663909
- gtl-1: (Nematoda Life Stage, in situ reporter) PMID:15338614
- haf-9: (Nematoda Life Stage, in situ reporter) PMID:15338614
- hlh-29 (BHLH domain-containing protein): (Nematoda Life Stage, in situ reporter) PMID:17258327
- hum-1: (Nematoda Life Stage, in situ reporter) PMID:15338614
- idh-1 (Isocitrate dehydrogenase): (Nematoda Life Stage, in situ reporter) PMID:15338614
- ife-4: (Nematoda Life Stage, in situ reporter) PMID:15338614
- inx-3: (Nematoda Life Stage, in situ reporter) PMID:19621339
- inx-7: (Nematoda Life Stage, in situ reporter) PMID:19621339
- inx-9: (Nematoda Life Stage, in situ reporter) PMID:19621339
- ipla-1 (Intracellular phospholipase A1): (Nematoda Life Stage, in situ reporter) PMID:15338614
- K05B2.2: (Nematoda Life Stage, in situ reporter) PMID:24098140
- K07B1.4 (Acyltransferase): (Nematoda Life Stage, in situ reporter) PMID:15338614
- K08D8.5: (Nematoda Life Stage, in situ reporter) PMID:17526726
- kin-18: (Nematoda Life Stage, in situ reporter) PMID:15338614
- lbp-1: (Nematoda Life Stage, in situ reporter) PMID:15338614
- lec-11: (Nematoda Life Stage, in situ reporter) PMID:15338614
- lin-24: (Nematoda Life Stage, in situ reporter) PMID:15338614
- lron-8: (Nematoda Life Stage, in situ reporter) PMID:22138642
- lys-7: (Nematoda Life Stage, in situ reporter) PMID:17526726
- mai-2: (Nematoda Life Stage, in situ reporter) PMID:15338614
- map-2: (Nematoda Life Stage, in situ reporter) PMID:15338614
- mccc-1: (Nematoda Life Stage, in situ reporter) PMID:15338614
- mdt-15: (Nematoda Life Stage, in situ reporter) PMID:15338614
- mig-10 (Abnormal cell migration protein 10): (Nematoda Life Stage, in situ reporter) PMID:15338614
- mir-238: (Nematoda Life Stage, in situ reporter) PMID:38011256
- mir-239.2: (Nematoda Life Stage, in situ reporter) PMID:38011256
- mlp-1: (Nematoda Life Stage, in situ reporter) PMID:15338614; (Nematoda Life Stage, in situ reporter) PMID:21611156
- mut-7: (Nematoda Life Stage, in situ reporter) PMID:15338614
- myrf-1: (Nematoda Life Stage, in situ reporter) PMID:15338614
- nas-12: (Nematoda Life Stage, in situ reporter) PMID:15338614
- nas-19: (Nematoda Life Stage, in situ reporter) PMID:20109220
- nas-2: (Nematoda Life Stage, in situ reporter) PMID:20109220
- nas-25: (Nematoda Life Stage, in situ reporter) PMID:20109220
- nas-37: (Nematoda Life Stage, in situ reporter) PMID:15255192
- nas-5: (Nematoda Life Stage, in situ reporter) PMID:20109220
- nath-10: (Nematoda Life Stage, in situ reporter) PMID:15338614
- nemp-1: (Nematoda Life Stage, in situ reporter) PMID:24098140
- nfm-1: (Nematoda Life Stage, in situ reporter) PMID:27913619
- nhr-133 (Nuclear hormone receptor family member nhr-133): (Nematoda Life Stage, in situ reporter) PMID:17244357
- nhr-153: (Nematoda Life Stage, in situ reporter) PMID:20460175
- nhr-17: (Nematoda Life Stage, in situ reporter) PMID:15338614
- nhr-179: (Nematoda Life Stage, in situ reporter) PMID:17244357
- nhr-206: (Nematoda Life Stage, in situ reporter) PMID:20460175; (Nematoda Life Stage, in situ reporter) PMID:17244357
- nhr-208: (Nematoda Life Stage, in situ reporter) PMID:17244357; (Nematoda Life Stage, in situ reporter) PMID:20460175
- nhr-22: (Nematoda Life Stage, in situ reporter) PMID:15338614
- nhr-231: (Nematoda Life Stage, in situ reporter) PMID:17244357
- nhr-271: (Nematoda Life Stage, in situ reporter) PMID:17244357
- nhr-40: (Nematoda Life Stage, in situ reporter) PMID:16920335
- nhr-50: (Nematoda Life Stage, in situ reporter) PMID:15338614
- nlp-18: (Nematoda Life Stage, in situ reporter) PMID:11717458
- nmad-1: (Nematoda Life Stage, in situ reporter) PMID:15338614
- nmy-2: (adult Ce, in situ reporter) PMID:28615630
- npp-18: (Nematoda Life Stage, in situ reporter) PMID:15338614
- npr-4: (Nematoda Life Stage, in situ reporter) PMID:19356718
- nrd-1: (Nematoda Life Stage, in situ reporter) PMID:15338614
- nsf-1: (Nematoda Life Stage, in situ reporter) PMID:26291158
- nstp-10: (Nematoda Life Stage, in situ reporter) PMID:15338614
- nsy-1: (Nematoda Life Stage, in situ reporter) PMID:11336672
- ntl-2.1: (Nematoda Life Stage, in situ reporter) PMID:15338614
- ocr-3: (Nematoda Life Stage, in situ reporter) PMID:12160748
- olrn-1: (Nematoda Life Stage, in situ reporter) PMID:17986337
- ooc-5: (Nematoda Life Stage, in situ reporter) PMID:24098140
- osm-9: (Nematoda Life Stage, in situ reporter) PMID:9334401
- pad-2: (Nematoda Life Stage, in situ reporter) PMID:15338614
- pals-26 (Protein containing ALS2cr12 (ALS2CR12) signature): (Nematoda Life Stage, in situ reporter) PMID:15338614
- paqr-3: (Nematoda Life Stage, in situ reporter) PMID:21712952
- pfn-3 (Profilin-3): (Nematoda Life Stage, in situ reporter) PMID:15338614
- pgp-11: (Nematoda Life Stage, in situ reporter) PMID:15338614
- pha-2: (Nematoda Life Stage, in situ reporter) PMID:15282157
- pinn-1 (Peptidyl-prolyl cis-trans isomerase): (Nematoda Life Stage, in situ reporter) PMID:15338614
- pld-1: (Nematoda Life Stage, in situ reporter) PMID:15338614
- png-1: (Nematoda Life Stage, in situ reporter) PMID:15338614
- pos-1: (Nematoda Life Stage, in situ reporter) PMID:17244357
- ppk-2 (1-phosphatidylinositol-5-phosphate 4-kinase): (Nematoda Life Stage, in situ reporter) PMID:15338614
- ppk-3: (Nematoda Life Stage, in situ reporter) PMID:15338614
- prx-11: (Nematoda Life Stage, in situ reporter) PMID:15338614
- pud-3: (Nematoda Life Stage, in situ reporter) PMID:23799143
- R05G6.1: (Nematoda Life Stage, in situ reporter) PMID:15338614
- R05G6.10: (Nematoda Life Stage, in situ reporter) PMID:24098140
- R12E2.13: (Nematoda Life Stage, in situ reporter) PMID:15338614
- R144.10: (Nematoda Life Stage, in situ reporter) PMID:15338614
- R144.11: (Nematoda Life Stage, in situ reporter) PMID:15338614
- R53.5: (Nematoda Life Stage, in situ reporter) PMID:15338614
- rab-39: (Nematoda Life Stage, in situ reporter) PMID:24098140
- rap-1: (Nematoda Life Stage, in situ reporter) PMID:15338614
- rap-2: (Nematoda Life Stage, in situ reporter) PMID:15338614
- rege-1: (Nematoda Life Stage, in situ reporter) PMID:15338614
- rer-1: (Nematoda Life Stage, in situ reporter) PMID:15338614
- rfgp-2: (Nematoda Life Stage, in situ reporter) PMID:15338614
- rgef-1: (Nematoda Life Stage, in situ reporter) PMID:26291158
- rgs-9: (Nematoda Life Stage, in situ reporter) PMID:15338614
- rhr-1: (Nematoda Life Stage, in situ reporter) PMID:15338614
- ric-4: (Nematoda Life Stage, in situ reporter) PMID:26291158
- rom-1 (Rhomboid-related protein 1): (Nematoda Life Stage, in situ reporter) PMID:15338614
- rpl-12: (Nematoda Life Stage, in situ reporter) PMID:15338614
- rpn-3: (Nematoda Life Stage, in situ reporter) PMID:15338614
- rpn-5: (Nematoda Life Stage, in situ reporter) PMID:15338614
- rpn-9: (Nematoda Life Stage, in situ reporter) PMID:15338614
- rpoa-2: (Nematoda Life Stage, in situ reporter) PMID:15338614
- rund-1: (Nematoda Life Stage, in situ reporter) PMID:15338614
- sams-5: (Nematoda Life Stage, in situ reporter) PMID:15338614
- sbsp-1: (Nematoda Life Stage, in situ reporter) PMID:24098140
- seb-3: (Nematoda Life Stage, in situ reporter) PMID:22853648
- sftb-2: (Nematoda Life Stage, in situ reporter) PMID:15338614
- sid-3 (Tyrosine-protein kinase sid-3): (Nematoda Life Stage, in situ reporter) PMID:24098140
- slc-5A12: (Nematoda Life Stage, in situ reporter) PMID:15338614
- sma-10: (Nematoda Life Stage, in situ reporter) PMID:15338614
- snb-1: (Nematoda Life Stage, in situ reporter) PMID:26291158
- snf-5: (Nematoda Life Stage, in situ reporter) PMID:23580723
- snt-1: (Nematoda Life Stage, in situ reporter) PMID:26291158
- sod-4: (Nematoda Life Stage, in situ reporter) PMID:15338614
- sox-3: (Nematoda Life Stage, in situ reporter) PMID:15338614
- srab-15: (Nematoda Life Stage, in situ reporter) PMID:15338614
- srb-8 (pseudo): (Nematoda Life Stage, in situ reporter) PMID:15338614
- sre-24: (Nematoda Life Stage, in situ reporter) PMID:15338614
- srg-8: (Nematoda Life Stage, in situ reporter) PMID:15338614
- srr-10: (Nematoda Life Stage, in situ reporter) PMID:28108553
- srr-6: (Nematoda Life Stage, in situ reporter) PMID:15338614
- srt-20: (Nematoda Life Stage, in situ reporter) PMID:15338614
- srt-36: (Nematoda Life Stage, in situ reporter) PMID:15338614
- srt-68: (Nematoda Life Stage, in situ reporter) PMID:15338614
- srv-1 (Serpentine receptor class V-1): (Nematoda Life Stage, in situ reporter) PMID:15338614
- srw-138: (Nematoda Life Stage, in situ reporter) PMID:15338614
- srxa-14: (Nematoda Life Stage, in situ reporter) PMID:15338614
- syd-2: (Nematoda Life Stage, in situ reporter) PMID:26291158
- sym-4: (Nematoda Life Stage, in situ reporter) PMID:15338614
- tat-2: (Nematoda Life Stage, in situ reporter) PMID:22438816; (adult Ce, in situ reporter) PMID:18831765; 1 more
- tat-4: (3-fold embryo Ce, in situ reporter) PMID:18831765; (2-fold embryo Ce, in situ reporter) PMID:18831765
- tbb-1: (Nematoda Life Stage, in situ reporter) PMID:26291158
- tbc-11 (Rab GTPase-activating protein tbc-11): (Nematoda Life Stage, in situ reporter) PMID:15338614
- tbh-1: (Nematoda Life Stage, in situ reporter) PMID:15338614
- tkr-3: (Nematoda Life Stage, in situ reporter) PMID:15338614
- tmem-120: (Nematoda Life Stage, in situ reporter) PMID:15338614
- toe-4: (Nematoda Life Stage, in situ reporter) PMID:15338614
- trak-1: (Nematoda Life Stage, in situ reporter) PMID:18592415
- tre-3 (Trehalase): (Nematoda Life Stage, in situ reporter) PMID:15338614
- trpa-1: (Nematoda Life Stage, in situ reporter) PMID:15338614; (Nematoda Life Stage, in situ reporter) PMID:17450139
- ttc-1: (Nematoda Life Stage, in situ reporter) PMID:15338614
- ttll-12: (Nematoda Life Stage, in situ reporter) PMID:15338614; (Nematoda Life Stage, in situ reporter) PMID:21611156
- ttyh-1: (Nematoda Life Stage, in situ reporter) PMID:15338614
- ubc-1: (Nematoda Life Stage, in situ reporter) PMID:15338614
- ubc-14: (Nematoda Life Stage, in situ reporter) PMID:15338614
- uggt-1: (Nematoda Life Stage, in situ reporter) PMID:32885150
- unc-108: (Nematoda Life Stage, in situ reporter) PMID:26291158
- unc-11: (Nematoda Life Stage, in situ reporter) PMID:26291158
- unc-122: (Nematoda Life Stage, in situ reporter) PMID:15338614
- unc-31: (Nematoda Life Stage, in situ reporter) PMID:26291158
- unc-64: (Nematoda Life Stage, in situ reporter) PMID:26291158
- vav-1: (Nematoda Life Stage, in situ reporter) PMID:15338614
- vps-8: (Nematoda Life Stage, in situ reporter) PMID:15338614
- vrk-1: (Nematoda Life Stage, in situ reporter) PMID:15338614
- wwp-1: (Nematoda Life Stage, in situ reporter) PMID:15338614
- Y102A11A.2: (Nematoda Life Stage, in situ reporter) PMID:15338614
- Y105E8A.14: (Nematoda Life Stage, in situ reporter) PMID:24098140
- Y110A7A.9: (Nematoda Life Stage, in situ reporter) PMID:15338614
- Y41C4A.9: (Nematoda Life Stage, in situ reporter) PMID:15338614
- Y45G12C.10: (Nematoda Life Stage, in situ reporter) PMID:15338614
- Y48C3A.1: (Nematoda Life Stage, in situ reporter) PMID:15338614
- Y48G10A.1 (S-formylglutathione hydrolase): (Nematoda Life Stage, in situ reporter) PMID:15338614
- Y82E9BR.14: (Nematoda Life Stage, in situ reporter) PMID:15338614
- yop-1: (Nematoda Life Stage, in situ reporter) PMID:15338614; (Nematoda Life Stage, in situ reporter) PMID:21611156
- ZC317.1: (Nematoda Life Stage, in situ reporter) PMID:15338614
- ZC373.5: (Nematoda Life Stage, in situ reporter) PMID:15338614
- zipt-17: (Nematoda Life Stage, in situ reporter) PMID:15338614
- ZK1127.5 (putative RNA 3'-terminal phosphate cyclase-like protein): (Nematoda Life Stage, in situ reporter) PMID:15338614
- ZK792.4 (ANK_REP_REGION domain-containing protein): (Nematoda Life Stage, in situ reporter) PMID:15338614

Further genes annotated to more specific terms (14):
- act-5 (Actin)
- ast-1 (Transcription factor ast-1)
- egl-26 (Egg-laying defective protein 26)
- elt-3 (Transcription factor elt-3)
- fax-1 (Nuclear hormone receptor family member fax-1)
- grd-1 (Ground-like domain-containing protein)
- nac-2 (Sodium-dependent high-affinity dicarboxylate transporter 2)
- pdf-1 (Pigment dispersing factor homolog pdf-1)
- pdf-2 (Pigment dispersing factor homolog pdf-2)
- pezo-1 (Piezo-type mechanosensitive ion channel component 1)
- pha-4 (Defective pharyngeal development protein 4)
- pnc-1 (nicotinamidase)
- sem-4 (Spalt-like protein sem-4)
- tbc-3 (Rab-GAP TBC domain-containing protein)
